# Yaba monkey tumor virus palmytilated EEV membrane glycoprotein

Organism: Homo sapiens
Source: Enrichr library Virus-Host PPI P-HIPSTer 2020
Set type: human proteins that interact, or are predicted to interact, with a virus or viral protein
Resource: http://phipster.org/

Genes (34):
- VCP (valosin containing protein)
- YWHAG (tyrosine 3-monooxygenase/tryptophan 5-monooxygenase activation protein gamma)
- STAT1 (signal transducer and activator of transcription 1)
- APP (amyloid beta precursor protein)
- FASLG (Fas ligand)
- FN1 (fibronectin 1)
- ELAVL1 (ELAV like RNA binding protein 1)
- NDUFA9 (NADH:ubiquinone oxidoreductase subunit A9)
- VCAM1 (vascular cell adhesion molecule 1)
- CD8A (CD8 subunit alpha)
- TARS1 (threonyl-tRNA synthetase 1)
- YWHAB (tyrosine 3-monooxygenase/tryptophan 5-monooxygenase activation protein beta)
- FMNL1 (formin like 1)
- YWHAQ (tyrosine 3-monooxygenase/tryptophan 5-monooxygenase activation protein theta)
- SACK1F (scaffolding CK1 anchoring protein F)
- YWHAH (tyrosine 3-monooxygenase/tryptophan 5-monooxygenase activation protein eta)
- BRCA1 (BRCA1 DNA repair associated)
- PAICS (phosphoribosylaminoimidazole carboxylase and phosphoribosylaminoimidazolesuccinocarboxamide synthase)
- EZR (ezrin)
- AHCY (adenosylhomocysteinase)
- GRB2 (growth factor receptor bound protein 2)
- PFAS (phosphoribosylformylglycinamidine synthase)
- SFN (stratifin)
- PKM (pyruvate kinase M1/2)
- STAT3 (signal transducer and activator of transcription 3)
- BAG3 (BAG cochaperone 3)
- SRPK2 (SRSF protein kinase 2)
- PLD1 (phospholipase D1)
- SRC (SRC proto-oncogene, non-receptor tyrosine kinase)
- YWHAZ (tyrosine 3-monooxygenase/tryptophan 5-monooxygenase activation protein zeta)
- YWHAE (tyrosine 3-monooxygenase/tryptophan 5-monooxygenase activation protein epsilon)
- SIRT1 (sirtuin 1)
- DIAPH1 (diaphanous related formin 1)
- EVL (Enah/Vasp-like)
